# trichothiodystrophy 7, nonphotosensitive

Organism: Homo sapiens
Source: GenCC gene-disease validity submissions

Genes (1):
- TARS1 (threonyl-tRNA synthetase 1): moderate (autosomal recessive, PanelApp Australia) PMID:31374204; moderate (autosomal recessive, G2P) PMID:31374204

Identifier: MONDO:0032806
